GOMF_LIMONENE_MONOOXYGENASE_ACTIVITY
Mus musculus, MSigDB 2026.2.Mm, GO molecular function

limonene monooxygenase activity

Exact source: GO:0019113

Members (5):
Cyp2c29, Cyp2c37, Cyp2c38, Cyp2c39, Cyp2c50
